Organism: Homo sapiens
Source: Enrichr library Enrichr Users Contributed Lists 2020
Set type: gene lists contributed by users
Resource: https://maayanlab.cloud/Enrichr

Genes (10):
BMP1, COL1A2, COL3A1, COL5A1, COL5A2, COL6A1, COL6A2, COL6A3, CRTAP, SPARC

Gene list: motallebi11
